Organism: Bos taurus
Source: Gene Ontology annotations
Aspect: biological process
Evidence codes: IDA direct assay; IEA electronic annotation; ISS sequence or structural similarity

Genes annotated directly (8):
- CDK5R1 (cyclin dependent kinase 5 regulatory subunit 1): involved in, ISS
- CHRM1 (cholinergic receptor muscarinic 1): involved in, ISS (occurs in pinealocyte)
- CHRM2 (cholinergic receptor muscarinic 2): involved in, ISS
- CHRM3 (cholinergic receptor muscarinic 3): involved in, IEA
- CHRM4 (cholinergic receptor muscarinic 4): involved in, IEA
- GNA11 (G protein subunit alpha 11): involved in, ISS (occurs in pinealocyte)
- GRK2 (G protein-coupled receptor kinase 2): involved in, IDA PMID:8798423
- RGS10 (regulator of G protein signaling 10): involved in, ISS

Further genes annotated to more specific terms (6):
CHRM5, A0AAA9S9T4, HRH4, HRH3, OPRM1, PRKCB

GO term: G protein-coupled acetylcholine receptor signaling pathway
A G protein-coupled receptor signaling pathway initiated by a ligand binding to an acetylcholine receptor on the surface of a target cell, and ends with regulation of a downstream cellular process, e.g. transcription.
Identifier: GO:0007213
Synonyms: acetylcholine receptor signalling, muscarinic pathway; G-protein coupled acetylcholine receptor signaling pathway; muscarinic acetylcholine receptor signaling pathway
Parent terms: is a G protein-coupled receptor signaling pathway; is a acetylcholine receptor signaling pathway
Child terms with annotated genes: adenylate cyclase-inhibiting G protein-coupled acetylcholine receptor signaling pathway (6); phospholipase C-activating G protein-coupled acetylcholine receptor signaling pathway (3)
